Organism: Rattus norvegicus
Source: Alliance of Genome Resources disease annotations
Evidence codes: IEA electronic annotation

Associated genes (1):
- Prrt2 (proline-rich transmembrane protein 2): implicated via orthology, IEA based on PRRT2 (Hsa), Prrt2 (Mmu)

Disease: episodic kinesigenic dyskinesia 1
A dystonia characterized by recurrent brief involuntary hyperkinesias triggered by sudden movements that has material basis in autosomal dominant inheritance of heterozygous mutation in the proline-rich transmembrane protein 2 gene (PRRT2) on chromosome 16p11.
Identifier: DOID:0090053
Synonyms: dystonia 10; DYT10; EKD1; Familial Paroxysmal Dystonia; Familial Paroxysmal Kinesigenic Dyskinesia; Paroxysmal kinesigenic choreoathetosis
Parent terms: is a autosomal dominant disease; is a Episodic Kinesigenic Dyskinesia
